# PD182267

Organism: Homo sapiens
Source: Probes & Drugs

Targets (17):
- GABRP (gamma-aminobutyric acid type A receptor subunit pi): biochemical pActivity 4.79
- GABRA5 (gamma-aminobutyric acid type A receptor subunit alpha5): biochemical pActivity 4.79
- GABRA4 (gamma-aminobutyric acid type A receptor subunit alpha4): biochemical pActivity 4.79
- GABRA2 (gamma-aminobutyric acid type A receptor subunit alpha2): biochemical pActivity 4.79
- GABRB1 (gamma-aminobutyric acid type A receptor subunit beta1): biochemical pActivity 4.79
- GABRA6 (gamma-aminobutyric acid type A receptor subunit alpha6): biochemical pActivity 4.79
- GABRA3 (gamma-aminobutyric acid type A receptor subunit alpha3): biochemical pActivity 4.79
- GABRQ (gamma-aminobutyric acid type A receptor subunit theta): biochemical pActivity 4.79
- GABRD (gamma-aminobutyric acid type A receptor subunit delta): biochemical pActivity 4.79
- GABRG2 (gamma-aminobutyric acid type A receptor subunit gamma2): biochemical pActivity 4.79
- GABRB3 (gamma-aminobutyric acid type A receptor subunit beta3): biochemical pActivity 4.79
- GABRG1 (gamma-aminobutyric acid type A receptor subunit gamma1): biochemical pActivity 4.79
- GABRG3 (gamma-aminobutyric acid type A receptor subunit gamma3): biochemical pActivity 4.79
- PLG (plasminogen): biochemical pActivity 5.47
- GABRA1 (gamma-aminobutyric acid type A receptor subunit alpha1): biochemical pActivity 4.79
- GABRE (gamma-aminobutyric acid type A receptor subunit epsilon): biochemical pActivity 4.79
- GABRB2 (gamma-aminobutyric acid type A receptor subunit beta2): biochemical pActivity 4.79
